PMC7386311-mmc2.xlsx-UP- genes-Symbol
Homo sapiens, Enrichr library Rummagene signatures

Study: PMC7386311
Set type: gene sets mined from supplementary tables of open-access papers
Resource: https://rummagene.com/

Labelled up (23):
- GSDMA (gasdermin A)
- CSF3 (colony stimulating factor 3)
- CXCL6 (C-X-C motif chemokine ligand 6)
- LCN2 (lipocalin 2)
- CEACAM21 (CEA cell adhesion molecule 21)
- WNT4 (Wnt family member 4)
- MRGPRX3 (MAS related GPR family member X3)
- TCIM (transcriptional and immune response regulator)
- PZP (PZP alpha-2-macroglobulin like)
- AVPI1 (arginine vasopressin induced 1)
- CXCL5 (C-X-C motif chemokine ligand 5)
- PRSS27 (serine protease 27)
- CLIC6 (CLIC family member 6)
- ADAMTS5 (ADAM metallopeptidase with thrombospondin type 1 motif 5)
- MMP10 (matrix metallopeptidase 10)
- DDIT4L (DNA damage inducible transcript 4 like)
- DDIT4 (DNA damage inducible transcript 4)
- MRGPRX2 (MAS related GPR family member X2)
- RECK (reversion inducing cysteine rich protein with kazal motifs)
- IL6ST (interleukin 6 cytokine family signal transducer)
- MMP16 (matrix metallopeptidase 16)
- MMP13 (matrix metallopeptidase 13)
- MMP9 (matrix metallopeptidase 9)
